# abnormal chromosome morphology

Organism: Mus musculus
Source: Mouse Genome Informatics, Mammalian Phenotype annotations of single-gene genotypes

any structural anomaly of the compact, intertwined molecules of DNA found in the nucleus which carry genetic information

Genes whose perturbation gives this phenotype (41):
- Abraxas2 (BRISC complex subunit): Abraxas2<tm1.2Bwng>/Abraxas2<tm1.2Bwng> PMID:28860160
- Arhgap1 (Rho GTPase activating protein 1): Arhgap1<tm1Yizh>/Arhgap1<tm1Yizh> PMID:17227869
- Atm (ataxia telangiectasia mutated): Atm<tm1Led>/Atm<tm1Led> PMID:11389091; Atm<tm1Mfl>/Atm<tm1Mfl> PMID:11389091; Atm<tm1Awb>/Atm<tm1Awb> PMID:21368836
- Brca2 (breast cancer 2, early onset): Brca2<tm1Kamc>/Brca2<tm1Kamc> PMID:16859999
- Brip1 (BRCA1 interacting protein C-terminal helicase 1): Brip1<Gt(RRI409)Byg>/Brip1<Gt(RRI409)Byg> PMID:26637282
- Bub3 (BUB3 mitotic checkpoint protein): Bub3<tm1Khac>/Bub3<tm1Khac> PMID:10995385
- Cdc20 (cell division cycle 20): Cdc20<Gt(XE368)Byg>/Cdc20<Gt(XE368)Byg> PMID:17325031
- Cdx2 (caudal type homeobox 2): Cdx2<tm1Mmt>/Cdx2<+> PMID:14625550
- Cenpa (centromere protein A): Cenpa<tm2Khac>/Cenpa<tm2Khac> PMID:12906131
- Cenpc1 (centromere protein C1): Cenpc1<tm1Khac>/Cenpc1<tm1Khac> PMID:9448298
- Dclre1a (DNA cross-link repair 1A): Dclre1a<tm1Remo>/Dclre1a<tm1Remo> PMID:18180189
- Dido1 (death inducer-obliterator 1): Dido1<tm1Cmar>/Dido1<tm2Cmar> PMID:21660050
- Dna2 (DNA replication helicase/nuclease 2): Dna2<tm1.1Lzhg>/Dna2<+> PMID:23604072
- Fanca (Fanconi anemia, complementation group A): Fanca<tm1Faw>/Fanca<tm1Faw> PMID:16859999
- Fmr1 (fragile X messenger ribonucleoprotein 1): Fmr1<tm1Usdn>/Y PMID:17442505
- Fus (fused in sarcoma): Fus<Gt(U3NeoSV1)HO14Ggh>/Fus<Gt(U3NeoSV1)HO14Ggh> PMID:10655065
- Gadd45a (growth arrest and DNA-damage-inducible 45 alpha): Gadd45a<tm1Ajf>/Gadd45a<tm1Ajf> PMID:10508513
- H3f3b (H3.3 histone B): H3f3b<tm1.1Psk>/H3f3b<tm1.1Psk> PMID:23570311
- Hells (helicase, lymphoid specific): Hells<tm1Kmu>/Hells<tm1Kmu> PMID:11711429
- Hus1 (HUS1 checkpoint clamp component): Hus1<tm1Led>/Hus1<tm2Rsw> PMID:17220276
- Kat6a (K(lysine) acetyltransferase 6A): Kat6a<tm2.2Avo>/Kat6a<tm2.2Avo> PMID:19922872
- Kat8 (K(lysine) acetyltransferase 8): Kat8<tm1.1Avo>/Kat8<tm1.1Avo> PMID:18541669
- Kif22 (kinesin family member 22): Kif22<tm1.1Tya>/Kif22<tm1.1Tya> PMID:18329364
- Mcph1 (microcephaly, primary autosomal recessive 1): Mcph1<Gt(RRO608)Byg>/Mcph1<Gt(RRO608)Byg> PMID:20169082; Mcph1<tm1.1Zqw>/Mcph1<tm1.1Zqw> PMID:21947081
- Nsmce2 (NSE2/MMS21 homolog, SMC5-SMC6 complex SUMO ligase): Nsmce2<Gt(AA0032)Wtsi>/Nsmce2<Gt(AA0032)Wtsi> PMID:26443207
- Pds5b (PDS5 cohesin associated factor B): Pds5b<tm1.2Alos>/Pds5b<tm1.2Alos> PMID:24141881
- Plpp7 (phospholipid phosphatase 7 (inactive)): Plpp7<em1Eno>/Plpp7<em1Eno> PMID:33514739
- Pot1a (protection of telomeres 1A): Pot1a<tm1Schg>/Pot1a<tm1.1Schg> PMID:16839876
- Rad54l (RAD54 like (S. cerevisiae)): Rad54l<tm1Jhjh>/Rad54l<tm1Jhjh> PMID:16009599
- Rb1 (RB transcriptional corepressor 1): Rb1<tm1Fad>/Rb1<tm1Fad> PMID:16612004
- Recql (RecQ protein-like): Recql<tm1Pjb>/Recql<tm1Pjb> PMID:17158923
- scb (scabby): scb/scb PMID:1720867
- Sirt1 (sirtuin 1): Sirt1<tm1.1Cxd>/Sirt1<tm1.1Cxd> PMID:18835033
- Sirt2 (sirtuin 2): Sirt2<tm1.1Fwa>/Sirt2<tm1.1Fwa> PMID:23468428
- Swsap1 (SWIM type zinc finger 7 associated protein 1): Swsap1<em1Mjn>/Swsap1<em1Mjn> PMID:30305635
- Tdp2 (tyrosyl-DNA phosphodiesterase 2): Tdp2<tm1.1Huy>/Tdp2<tm1.1Huy> PMID:23505375
- Terc (telomerase RNA component): Terc<tm1Rdp>/Terc<tm1Rdp> PMID:15084742
- Tert (telomerase reverse transcriptase): Tert<tm1Rdp>/Tert<tm1Rdp> PMID:16651430; Tert<tm2.1Rdp>/Tert<tm2.1Rdp> PMID:21113150
- Tgfbi (transforming growth factor, beta induced): Tgfbi<tm1Zhao>/Tgfbi<tm1Zhao> PMID:19117985
- Tyr (tyrosinase): Tyr<c-25H>/Tyr<+> PMID:4141683
- Vcpip1 (valosin containing protein (p97)/p47 complex interacting protein 1): Vcpip1<em1Zlou>/Vcpip1<em1Zlou> PMID:32649882

Further genes annotated to more specific terms (75):
Anp32b Apc Atad5 Aurka Aurkb Brca1 Btrc Bub1 Bub1b Ccp110 Cdc25a Cdkn1a Cep135 Cep57 Cep63 Chek2 Col1a1 Ctc1 Ddx11 Dkc1 Dot1l Ercc1 Ercc6l Fan1 Fancc
Fancf Fen1 Gata1 Hdac8 Hormad1 Katnb1 Klf14 Lats2 Lmna Mad1l1 Mad2l1 Mad2l1bp Map9 Mbd1 Mcm8 Mcm9 Nabp2 Neil2 Nek7 Nipbl Oga Pelo Pif1 Pinx1 Plk1
Plk3 Pold3 Ptpn11 Rad21l Rae1 Ranbp2 Rtel1 Sgo1 Slx4 Spast Spdya Spi1 Stag1 Tinf2 Tm9sf5 Top3b Topors Tpx2 Trim24 Trp53 Trp53bp1 Trp63 Trp73 Ube2b Usp44

Identifier: MP:0003702
Parent terms: is a abnormal cell nucleus morphology
Child terms with annotated genes: abnormal chromosome number (76); abnormal telomere morphology (23)
